# corticosterone binding

Organism: Candida tropicalis MYA-3404
Source: Gene Ontology annotations
Aspect: molecular function
Evidence codes: IEA electronic annotation

Binding to corticosterone.

Genes annotated directly (1):
- CTRG_02606 (pleiotropic drug resistance family ABC transporter): enables, IEA

Identifier: GO:1903875
Parent terms: is a alcohol binding; is a steroid hormone binding
